# Desmoplastic

Organism: Homo sapiens
Source: Harmonizome dataset DisGeNET Gene-Disease Associations
Set type: disease
Association: gene-disease associations curated from genetic association studies
Measurement: genetic association by data aggregation from genome-wide association and other genetic association studies

Genes (115):
MIB1 TGFA MYCN HGF GLI1 CKAP4 UVRAG PALLD TAF1 NGFR ESR1 TP53 CD36 TNF CTAG1A YAP1 IGF1R CCN2 PECAM1 BAP1 TP63 GBP1 DMD WNT7A TBPL1
GREM1 APC GFAP GPC3 SMARCB1 PAX3 TIMP1 PTCH1 GHR FOXP3 MMRN1 CD274 CAV1 PDX1 KDR WNT5A MTAP BRAF ADAM12 MMRN2 MAPK1 CD163 FAT4 ARHGAP24 KIF5B
ELN FOXO1 INHBA ETV1 TUBB3 DUX4 TP73 ERBB2 COL11A1 LOXL2 COL1A2 CD248 CDKN2A GPC1 MMP9 PROM1 TGM2 SMN1 SYP PPARG CTNNB1 IL11 RET IL6 CYP19A1
BRCA1 SMN2 RPE65 EWSR1 FN1 ATM SDK1 SOX10 DCN CTAG1B TGFB1 CD6 GOT2 CCL4 CD34 RAD51 TERF2 MB GATA3 ACTB MFAP5 POSTN NUTM1 PALD1 HSPG2
KRAS ETV4 EIF3H GDNF TIMP2 MMP2 BEST1 HPSE FGF2 SMARCA4 DNAH5 COL6A3 MKI67 PDHX CD44

Link: https://www.disgenet.org/browser/0/1/0/C1511789
